Organism: Homo sapiens
Source: ChEA3 tissue library, cervix
Content: genes co-expressed with the factor in samples of this tissue

Co-expressed genes (300):
CR1L, HSPE1P18, TRAV12-3, RP11-883G10.1, CCL3L1, SCN4B, CLPS, AK4P6, PPP1R12BP1, CYCSP20, RGPD4, RP11-319C21.1, TXNP7, RP11-699A7.1, AC002486.2, CTD-2347I17.1, OR6K4P, TRIM60, AC073464.11, RP11-546B8.5, RP11-262M14.2, HTR3E, RP11-560I19.2, RP11-8P13.1, SERPINI2,
RPS18P1, RPL3P11, RPSAP1, TWF1P1, FAM204BP, SDHCP4, LRTM2, LRRC37A14P, AP001258.5, YES1P1, RPL36AP45, RP4-799P18.5, HSPD1P2, RP11-555K12.1, RP11-759L5.2, GTF3AP2, RPL31P7, ST13P11, RPL23AP86, KLKB1, AC097523.1, ST13P19, PPIAP23, RP11-367G18.2, RPL12P8,
HNRNPA1P21, SPATA9, RGS22, RPL3P5, HNRNPA3P10, AC090286.2, CTD-2036J7.1, UBA52P8, ITPRID1, CYP19A1, RSAD2, CD72, CXCR3, ERICH6B, HESX1, SELE, ASCL2, BSPRY, SLC51B, CMKLR1, CPA6, NCF1B, AC091654.7, HMSD, MYCT1,
RP11-218F4.2, CCL8, EFHC2, RP11-221H10.2, TRGV5, RPS12P18, DEFB1, AC015688.3, RPL30P12, RPL5P22, RPL5P17, TNFSF11, RP11-368M16.3, KLRF1, TXNP3, RPL23AP59, SPESP1, CXCL10, RP11-30B1.1, TXNP4, RPL21P110, PTMAP8, SYCP1, RPL7P23, PACRG,
RPL21P42, HSPE1P7, EIF4A1P13, RPL21P50, RPL23AP38, NT5C3A, APELA, SERPINE3, MTMR8, RP11-91P24.1, RNASE3, SKP1P1, RP11-114M5.1, ZG16, UGT1A7, RP11-383F6.1, NT5C3AP1, SHC1P2, PSME2P2, CLDN14, HSP90AB4P, RP11-123M21.2, CTB-47B11.1, CDH26, WI2-1896O14.1,
HSP90AA2P, HNRNPA1P3, RPS3AP43, RP11-113C12.2, RP11-274E7.2, IFI27, FAR2P3, RP11-1074O12.1, RAB6D, TNFSF10, MTND6P18, GPR12, C11orf65, GBP4, RP11-403P14.1, GIMAP5, RP11-392P7.1, EPSTI1, AC006445.7, ZSCAN12P1, RGSL1, ZNF501, RP11-466F5.4, RP11-360D2.2, RPS12P21,
CLIC4P1, CACYBPP2, CLEC9A, RP3-393E18.1, RPL10P15, RP4-682C21.2, GOLGA8S, RPL23AP58, OSCAR, WDR86, RP11-195B21.3, RP13-582O9.6, UBE2L6, EEF1A1P17, AC073610.5, SLC22A1, P2RX3, CD163L1, RP11-254B13.4, INTS6L, RFTN1P1, BTLA, RPL23AP74, AC138645.2, BZW1P1,
RP11-624J6.2, AC074141.1, MSANTD1, PHKA1P1, GMPR, ACHE, PDZD9, XXBAC-BCX360G3.2, XXBAC-BPG554J19.2, RPL23AP15, RP11-582E3.4, MAEL, MROH8, LAMP3, PRSS55, RPS15AP5, FTH1P16, CXCL11, VAMP5, RPL18AP16, RP11-248J23.5, ARL14, APOBEC3B, CAVIN4, AF165138.7,
AC096649.1, RP11-486A14.1, ZNF962P, OSTCP1, RP11-290L7.5, IRF7, RP11-366M4.2, IFNB1, RPS3AP6, GBA3, SNHG28, GBP1, RTP4, SPATA1, RASAL3, FANK1, ZFAND2A, CEACAM3, RP11-548K23.11, EIF3EP1, ATP10A, C1QB, TREML4, RP11-22C11.1, CYP21A2,
PRMT8, RP3-423B22.5, RPS27AP3, AC069154.4, IRF8, LDLRAD1, RP11-346D6.4, IDO1, CD38, RPL34P1, UBBP2, RP11-153M3.1, UGT2B15, AGMO, IHO1, UNC79, PARP11, DCHS2, GIMAP6, ONECUT3, RNASE2, HSPA6, RP11-209A2.1, PCDHGB8P, TTC39B,
KLK11, ADAP1, UBBP4, HMGN1P10, GBP3, RPL10AP3, RP11-536C10.1, IL31RA, RP11-134E15.2, TIGD3, PLA2G2C, IL10RA, RPL10P1, FTH1P5, PRKD1, RPS7P10, MT1B, ACTL11P, RPS18P13, HSPA8P1, KLF3P1, PDLIM1P4, SAMD9L, KRTAP9-6, RPL21P132,
XAF1, ANGPT4, CERKL, PTMAP2, GRM6, AC016894.1, APOBEC3G, TRIM22, SEPTIN4, RPL21P13, TNFRSF13B, MZB1, RP11-266I3.1, RPS24P13, MTCO1P14, RP11-73B8.1, PROX2, ULBP2, RP11-458F8.3, RPL7P44, RPS23P2, PGAM1P5, RP5-1118D24.2, MMP13, RPL6P21

Transcription factor: ETV7 (ETS variant transcription factor 7)
